# preaxial polydactyly I

Organism: Mus musculus
Source: Alliance of Genome Resources disease annotations
Evidence codes: IEA electronic annotation

A polydactyly characterized by the duplication of one or more skeletal components of a biphalangeal thumb and/or hallux that has material basis in homozygous mutation in the GLI1 gene (165220) on chromosome 12q13.

Associated genes (1):
- Gli1 (GLI-Kruppel family member GLI1): implicated via orthology, IEA based on GLI1 (Hsa)

Identifier: DOID:0060987
Synonyms: PPD1; preaxial polydactyly type 1; Thumb polydactyly
Parent terms: is a autosomal recessive disease; is a Preaxial Polydactyly
